GO term: skeletal muscle fiber adaptation
Species: Rattus norvegicus
Database: Gene Ontology annotations
Description: Any process in which the skeletal muscle fibers change their phenotypic profiles in response to altered functional demands and a variety of signals. Muscle fibers are formed by the maturation of myotubes. They can be classed as slow, intermediate/fast or fast.
Identifier: GO:0043503
Synonyms: skeletal muscle fibre plasticity; skeletal myofiber plasticity; skeletal myofibre plasticity
Parent terms: is a cellular response to stimulus; part of skeletal muscle adaptation
Aspect: biological process
Evidence codes: IBA biological aspect of ancestor; IEA electronic annotation; IEP expression pattern; ISO sequence orthology

Genes annotated directly (4):
- Acta1 (actin, alpha 1, skeletal muscle): involved in, IEP PMID:16428321
- Myod1 (myogenic differentiation 1): acts upstream of or within, ISO
- Myoz1 (myozenin 1): acts upstream of or within positive effect, ISO | involved in, IBA
- Myoz2 (myozenin 2): involved in, IBA; IEA; ISO
